microRNA set: Cry2
Species: Mus musculus
Database: miEAA, miRTarBase mature

microRNAs (20):
mmu-miR-466o-3p mmu-miR-466m-3p mmu-miR-669o-3p mmu-miR-466f-3p mmu-miR-30e-5p mmu-miR-377-3p mmu-miR-1894-5p mmu-miR-466i-3p mmu-miR-669a-3-3p mmu-miR-7a-5p mmu-miR-3072-3p mmu-miR-329-3p mmu-miR-669a-3p mmu-miR-340-5p mmu-miR-692 mmu-miR-362-3p mmu-miR-7b-5p mmu-miR-125a-3p mmu-miR-342-3p mmu-miR-335-3p
